Phenotype: abnormal muscle glycogen level
Species: Mus musculus
Database: Mouse Genome Informatics, Mammalian Phenotype annotations of single-gene genotypes
Description: any anomaly in the concentration of a readily converted carbohydrate reserve in any muscle tissue
Identifier: MP:0014068
Parent terms: is a abnormal muscle morphology; is a abnormal glycogen level
Child terms with annotated genes: abnormal skeletal muscle glycogen level (32); abnormal cardiac muscle glycogen level (15); decreased muscle glycogen level (18); increased muscle glycogen level (22)

Genes whose perturbation gives this phenotype (1):
- Gbe1 (1,4-alpha-glucan branching enzyme 1): Gbe1<tm2Hoa>/Gbe1<tm2Hoa> PMID:26385640; Gbe1<tm2.1Hoa>/Gbe1<tm2.1Hoa> PMID:26385640

Further genes annotated to more specific terms (38):
- Rps6ka3 (ribosomal protein S6 kinase A3)
- Prkab2 (protein kinase, AMP-activated, beta 2 non-catalytic subunit)
- Phka1 (phosphorylase kinase alpha 1)
- Ccr5 (C-C motif chemokine receptor 5)
- Cxadr (coxsackie virus and adenovirus receptor)
- Mss51 (MSS51 mitochondrial translational activator)
- Prkag2 (protein kinase, AMP-activated, gamma 2 non-catalytic subunit)
- Lamp2 (lysosomal-associated membrane protein 2)
- Fnip1 (folliculin interacting protein 1)
- Pygm (muscle glycogen phosphorylase)
- Adra1b (adrenergic receptor, alpha 1b)
- Nhlrc1 (NHL repeat containing 1)
- Gys1 (glycogen synthase 1, muscle)
- Cthrc1 (collagen triple helix repeat containing 1)
- Epm2a (epilepsy, progressive myoclonic epilepsy, type 2 gene alpha)
- Prkaa2 (protein kinase, AMP-activated, alpha 2 catalytic subunit)
- Pfkm (phosphofructokinase, muscle)
- Pnpla2 (patatin-like phospholipase domain containing 2)
- Agl (amylo-1,6-glucosidase, 4-alpha-glucanotransferase)
- Acacb (acetyl-Coenzyme A carboxylase beta)
- Ppp1r3c (protein phosphatase 1, regulatory subunit 3C)
- Lipe (lipase E, hormone sensitive type)
- Gaa (glucosidase, alpha, acid)
- Lmod3 (leiomodin 3 (fetal))
- Calr (calreticulin)
- Acta1 (actin alpha 1, skeletal muscle)
- Twist2 (twist basic helix-loop-helix transcription factor 2)
- Prkag3 (protein kinase, AMP-activated, gamma 3 non-catalytic subunit)
- Mir92b (microRNA 92b)
- Plin5 (perilipin 5)
- Irs2 (insulin receptor substrate 2)
- Slc2a4 (solute carrier family 2 (facilitated glucose transporter), member 4)
- Ckm (creatine kinase, muscle)
- Gyg1 (glycogenin 1)
- Cd36 (CD36 molecule)
- H6pd (hexose-6-phosphate dehydrogenase (glucose 1-dehydrogenase))
- Ppp1r3a (protein phosphatase 1, regulatory subunit 3A)
- Samd4 (sterile alpha motif domain containing 4)
